# nucleoid

Organism: Homo sapiens
Source: Harmonizome dataset COMPARTMENTS Curated Protein Localization Evidence Scores
Set type: cellular component
Association: protein-cellular component associations by integrating evidence from manual literature curation
Measurement: association by literature curation

The region of a virus, bacterial cell, mitochondrion or chloroplast to which the nucleic acid is confined. (Gene Ontology, GO_0009295)

Genes (39):
SUPV3L1, DNAJA3, ATAD3A, DHX30, UQCC2, GRSF1, TFAM, SHMT2, CLPX, TWNK, DNA2, TEFM, HADHB, HADHA, LRRC59, TUFM, POLG2, SLC25A5, TOP1MT, SSBP1, VDAC1, HSPA9, VDAC2, LRPPRC, TFB1M,
MTERF1, LONP1, ACADVL, POLG, DBT, CPS1, POLRMT, DDX28, TFB2M, ATP5F1B, TRMT10C, MTERF2, MPG, SOD2
